B3GALT6-related spondylodysplastic Ehlers-Danlos syndrome
Homo sapiens, Orphanet rare diseases and associated genes

A form of spondylodysplastic Ehlers-Danlos syndrome due to variants in B3GALT6 and characterized by short stature, variable degrees of muscle hypotonia, joint hypermobility, especially of the hands, bowing of limbs and congenital or early onset, progressive kyphoscoliosis. Additional features include the typical craniofacial gestalt (prominent forehead, sparse hair, mid-face hypoplasia, blue sclerae, proptosis and abnormal dentition), hyperextensible, soft, thin, translucent and doughy skin, delayed motor and/or cognitive development, characteristic radiographic findings (spondyloepimetaphyseal dysplasia, platyspondyly, anterior beak of vertebral body, short ilia, elbow malalignment and generalized osteoporosis), joint contractures and ascending aortic aneurysm.

Identifier: ORPHA:536467
Parent terms: is a Congenital disorder of glycosylation-related bone disorder; is a Primary bone dysplasia with decreased bone density; is a Spondylodysplastic Ehlers-Danlos syndrome; is a Disorder of O-xylosylglycan synthesis; is a Rare syndromic intellectual disability without multiple congenital anomalies/dysmorphic syndrome

Associated genes (1):
- B3GALT6 (beta-1,3-galactosyltransferase 6): disease-causing germline mutation(s) (loss of function), PMID:23664117
